# PMC5739687-oncotarget-08-105882-s004.xlsx-HS RO Mut Cpx-Unnamed 3 MAP3K14

Organism: Homo sapiens
Source: Enrichr library Rummagene kinases
Set type: gene sets mined from supplementary tables of open-access papers
Resource: https://rummagene.com/

Genes (58):
THADA, RFPL2, TRIO, OR4S2, SKIC3, NCK1, MANBA, RFPL1, BTN2A3P, NFXL1, PITRM1, LEMD3, NIF3L1, NPEPPS, SEC23IP, MUC16, WDFY2, PALLD, UTRN, RFPL3, ZMYND8, RFPL4A, MED13, ARFGEF2, GALNT7,
PGBD2, HSPB9, TTLL12, KCNIP2, HOOK1, LIMS1, UBL5, DSG2, RPN2, NBAS, LGALS8, MPHOSPH6, RBMX, BTN2A2, MICA, RFPL4AL1, MTX1, PRRC2B, PDHX, BCLAF1, PGBD1, NPC1, BTN2A1, SLC4A2, ZNF512B,
TTN, PAM, EIF2AK4, POLE, HECW2, MICB, CCT6B, ABCD1

Study: PMC5739687
